Organism: Mus musculus
Source: miEAA, miRTarBase mature

microRNAs (3):
- mmu-miR-877-5p
- mmu-miR-466l-3p
- mmu-miR-5110

microRNA set: Parvb
